combined oxidative phosphorylation deficiency 3
Caenorhabditis elegans, Alliance of Genome Resources disease annotations

A combined oxidative phosphorylation deficiency that has material basis in homozygous or compound heterozygous mutation in the TSFM gene on chromosome 12q14.1.

Identifier: DOID:0111486
Synonyms: concentric cardiomyopathy, hypotonia, and lactic acidosis; COXPD3; encephalomyopathy, respiratory failure, and lactic acidosis; fatal mitochondrial disease due to combined oxidative phosphorylation defect type 3; fatal mitochondrial disease due to COXPD3; TSFM-related condition
Parent terms: is a autosomal recessive disease; is a combined oxidative phosphorylation deficiency; is a lactic acidosis; is a mitochondrial myopathy; is a Muscle Hypotonia
Evidence codes: IEA electronic annotation

Associated genes (1):
- tsfm-1 (Elongation factor Ts, mitochondrial): implicated via orthology, IEA based on TSFM (Hsa)
